Organism: Homo sapiens
Source: ChEA3, ARCHS4 co-expression library
Content: the 300 genes whose expression follows the factor's most closely across public RNA-seq samples

Co-expressed genes (300):
NR2F2, NLGN2, NCAM1, MARCKSL1, POU3F2, B4GALNT4, AUTS2, CACNG7, DPYSL5, TUBB2B, SEPTIN3, AGAP1, CNTFR, MAGED4B, RBFOX2, DCLK2, BRSK2, DTX4, VANGL2, WLS, POU3F3, CADM4, SOX2, PTPRS, KIF1B,
ID4, MAP6, DCHS1, CRB2, TSPAN11, PRRC2B, ADGRL1, FAM171A2, PTMS, RGMA, CTNND2, BASP1, EPHB2, DPYSL3, ABI2, FZD1, MAP2, APC2, MAPT, ZFHX4, CRMP1, BOC, ATN1, CELF3, CDH2,
ADGRL3, MEGF8, C1QL4, ZIC1, SDK2, GDI1, LLGL1, ZNF503, FZD3, POU3F4, PRR36, TUBA1A, NRXN2, NEO1, NPAS3, SOX21, ZNF532, IGDCC3, STOX2, LRRC4B, CSNK1E, ELAVL3, MAGED1, ZNF618, PHF21B,
PTPRD, SSBP3, CTNNA2, CLIP3, SOX1, WASF3, TTC3, SBK1, SYT11, PALM, SOX12, RUFY3, GNAO1, SORCS2, CSPG5, PCGF2, PRRT2, EBF3, FAM168A, CDK5R1, ARHGAP33, CELSR3, NREP, NSG2, DPYSL4,
ZNF423, NFATC4, PLPPR3, TNPO2, NTRK2, LHX9, QKI, ZNF521, SCRN1, ARHGAP21, GAP43, GPR173, ILDR2, PRRT1, EFS, TMTC2, FAM131B, NOVA1, TCAF1, HS6ST1, RCOR2, TTYH1, MID1, CELSR2, TPBG,
CACHD1, GTF2IP1, TRIM2, KIF5C, FAM219A, ARNT2, ATP9A, DZIP1, CBX1P1, MN1, FGFBP3, EPHA7, COL4A5, NYAP1, DTX3, ABAT, SEZ6L2, MTCL2, KIAA0408, RTN4, TAGLN3, CSRNP3, KIF3C, SOX9, TMSB15A,
SCN3A, NES, DYNC1LI2, CBX1, ZNF608, DDR1, MAPK8IP1, NOVA2, BRSK1, SDC3, MATCAP1, GLI3, SYNGAP1, GPM6B, STMN3, DBN1, PIANP, ANKRD13B, DRAXIN, SEPTIN11, SHC3, NMNAT2, GABBR1, MLLT1, CACNA1G,
APLP1, KIF1A, KCNQ2, CBARP, DCLK1, EDNRA, MAGED4, SV2A, RTL8C, IGLON5, GPSM1, FAM171A1, FZD2, KIAA1549, ZSCAN18, ARVCF, GPC2, MEX3A, SLC35E2B, TENM4, CDH4, TUBB3, ZNF536, EPHA5, PCDH18,
TMEM178B, TSPAN18, GNB1, ST8SIA2, EFNB2, RHBDL3, SOX3, CORO2B, YWHAE, PFN2, STMN4, MPDZ, GOLGA2P7, RFX4, PBX1, B3GAT1, GLI2, ZMIZ1, CLIP2, VAMP8, DLG4, NRBP2, MACROH2A2, ADAMTS7, TGFB2,
CTXN1, ADGRB2, SMO, PNMA2, ARHGEF25, SRCIN1, KIDINS220, FAT4, CTIF, MEOX2, VIM, SHC2, POU4F1, FIGN, RAB6B, SMARCA4, ATP1B2, CCNI, ACTG1, NFASC, DYNC1I2, PCDH19, JPH4, PNMA8A, CADM3,
SMARCD3, MTSS2, NKAIN1, DKK2, SEMA5B, NTM, IGFBPL1, DACH1, CLASP2, TMEM47, CLSTN1, FBXL19, ARHGEF17, ADGRL2, TLE1, SREBF2, SPTAN1, EPB41L1, GPM6A, VSTM2L, SLIT1, NYNRIN, TMEM132A, CKB, MAPK10,
FEZ1, HMGCS1, MYEF2, NDN, GPRIN1, UCHL1, FRMD4A, ARK2C, CELF4, SRGAP3, LSAMP, WIF1, PACS2, TMEM59L, REEP2, TRIM67, FAT3, MEIS3, AFDN, SELENON, ATCAY, DCAF7, TENM3, LRP3, DAB2IP

Transcription factor: NR2F1 (nuclear receptor subfamily 2 group F member 1)
